# dendritic cell

Organism: Homo sapiens
Source: Enrichr library Enrichr Users Contributed Lists 2020
Set type: gene lists contributed by users
Resource: https://maayanlab.cloud/Enrichr

Genes (565):
CASZ1 ALDH1A2 PKIB KCNE1 SNX8 SERF2 RGS6 CCDC127 WASH3P SOCS2 PSMD5 BRCA2 ELL3 SHF GADD45B RGS1 TRADD VRK1 AKAP12 FBXO6 PITRM1 NCOR2 RAD21 SNAP25 RTP2
YPEL1 GPR21 MAL GMNC AKAP13 PLEKHA1 PDCD1LG2 NETO2 RAB8A IL6ST CUL1 LAD1 WNT5A PLAG1 ST8SIA6 AKR1E2 VPS8 LGALS9C DNPEP PRKAB1 DTNA LCTL RUMY3 ZNF280D FBP2
DUSP4 CORIN SMARCE1 SYNGR2 ESPNL LGALS9B INHBA FOXD4L4 PARM1 CD274 ADD2 GGT5 PITX1 POGLUT1 SGPL1 TADA2A CHCHD7 CLNS1A GCSAM ENPP2 FLVCR2 ACOT1 ACTR8 GALR1 ALPK3
METTL2A CIDEA CSNK1G3 CTTNBP2 LRRK1 PTPN2 ARAP2 PLEKHG5 VDR DPH5 CTNNAL1 NXPH3 ACOT7 ST8SIA1 ABCG2 ICOS TNFRSF4 MANEAL MYZAP RUMY2 EGLN3 USP54 IFT38 BCL2L11 NPR1
AXIN2 SPATA32 AKAP5 FGL1 SEPHS1 MSS51 MST1R ADAM12 ABHD12B ATP6V0A2 SIX5 WHAMM SCN1B DOC2GP MID2 ADAM19 SLC7A11 PTPRG ZAR1L TRAF1 HOMER2 BRIP1 VBP1 HYLS1 PKD2
ABTB2 VSTM2L CD209 ERI1 COLEC10 ACOT2 ATP6V1B1 RNF145 MOCOS ZNF160 NT5DC1 OTOF CDYL2 ADCY1 H6PD DNASE1 HRH1 PPID CMTM6 DOCK10 SLC26A4 OR6K3 FAM131C FOXF1 PRDM8
SLC16A9 GRK3 DENND1B ADPRH SLC25A26 CASP7 UBE2F LRRC61 SLCO5A1 ARRDC4 OSBPL9 LAMP3 MAP3K13 ASAP2 TMPRSS13 SPAG9 ZNF382 CCDC66 ADHFE1 LRP11 TRIB2 AQP3 ASNS PLAGL1 STAC
GADD45A FARP2 TMC1 EXOC2 DDX25 GUCA2B PLPP1 RAMP1 WWP2 DNAJC21 RMI2 TLE1 RCAN1 HAPLN3 LMNB2 PTPN3 CTLA4 NDFIP2 ANKRD33B SAMD3 FABP6 METTL2B ZNF493 TPD52 POU3F3
CBR3 TMEM260 IL7R PPP1R8 XXYLT1 CCR7 DNAJB6 GUCY2D CLDN1 HSF4 CEP112 SRP68 DHTKD1 CX3CL1 RSRP1 NIPAL1 SMIM18 CFI DPY19L1 CCNG2 LRRC18 RNF19A NEUROG3 HNRNPCL2 POLR3K
CELSR3 ZNF347 DUSP16 MUC1 PLGRKT PPP1R13B CTSC TMEM209 PLEKHG1 FBXL8 PTHLH SLC9C1 BCL2L14 IL23R SYNPO2L HYMAI B3GNT6 REV1 KPNA7 BIRC2 CDIP1 CD226 TCF4 ETS1 SSMEM1
NFIL3 FOXD4L5 HNRNPCL1 KLF5 RNF150 HLX NEK3 PGAP1 BCAR3 ZNF600 FSD2 CRH WASH6P PIGX FAM50B GOLM1 MTHFD2 SV2B THNSL2 ZNF667 PRDM7 TRAF5 BHLHE22 KLF12 GRM4
GUCA1B LRRC31 RASGRP1 CNOT10 FOXQ1 PICALM NFATC2 SRGAP2 ROGDI P4HA2 DUSP5 MINPP1 PMEPA1 CARS2 IRF7 LPP NDP PPM1K REPIN1 PIP TTC39A HIKESHI ABCD2 ZBTB5 PIM2
EZH2 PLEKHA6 MAT2B NCK2 SLAMF1 AMMECR1 KAZN CFL2 CPNE4 SPINT2 PDP2 PUS3 AUH CD80 WIPF1 SRSF8 ZNF775 RUMY1 TSPAN33 ATP1A4 ALDH1B1 GNG10 ANGPTL4 POFUT3 WASH4P
CACNB4 SLC22A23 TWIST1 RBPJ HECW2 VASH2 TMEM247 GGT6 RYK UNC5C NAGPA BATF CABYR PPFIBP1 LDHD FOXD4L3 EGFEM1P PPFIBP2 ETV3 MIR451B DPP9 OXTR MBL2 BCOR PPP1R14A
POLR2M BIRC3 EPB41L4A SLC5A3 PDGFC PRRX1 MTMR10 TSKU CTNNA1 SYNPO ADAMTS13 SCUBE2 HNRNPC LHX9 RND1 LRP12 CHST3 PALLD PPP1R1C SLC7A2 TMTC1 RAP1GAP TMEM89 NR4A3 TXNDC8
SPG11 DOCK1 CXCR3 ARHGEF7 TNFRSF25 SLC30A4 GCOM1 MIR92B PAK3 COMMD2 SMIM22 RRS1 TBC1D15 FZD2 WASHC1 RAB30 METTL21C SFRP4 BICDL1 MIR451A RUFY4 ZMYM1 SETBP1 PDSS1 ZBTB10
PVRIG EDDM3B DNAI2 LY75-CD302 SOCS1 SCN11A MCOLN2 REM2 LY75 TMEM200A PVR CCR6 CEP19 CAMK1D HMCN2 IL1R1 SREBF1 CCL22 PHF19 ATP1B2 FOXD4L6 MAPK11 AGGF1 IGSF3 ABLIM1
IL7 APTX ETV3L NRXN2 SRPK2 GRAMD1A PLEKHA5 FERMT1 TMEM217B ABCC4 ABO ALOX15 SESN3 GAS6 ZNF608 ASXL3 OPN1SW TNFRSF11B ZFP82 IL22RA2 GALNT18 ACE RNF207 AHR FAM24B
TNFRSF18 PFKP B2M FAM24A SLC2A1 AHCYL2 LRRC3C PLA1A PYGM NFKB1 PMCHL2 MAOA AVEN GCNT3 MIR144 SEMA3C TJP2 GAB4 AGFG2 C1QTNF1 U2AF1 NUB1 GPR171 NET1 TMEM217
FENDRR ITGB6 EDA2R PRDM15 WNT5B CDKN1A IL36G MMP12 GFI1 ABCG1 HERC6 MRPS6 FAM20A TCAF2C TXN TGFA NIPA1 RUFY3 EYA4 UPP2 GAB2 ITPRIPL1 FOXO1 OR5B21 CCSER2
RFTN1 ABCA5 FAM81B PMCHL1 PLEKHG6 EDDM3A FBXL4 PDZD2 SYT17 CEP85L TNPO1 QPRT CDKAL1 CDH2 ITIH6 EHF IRF4 ISL2 HNRNPCL4 ZNF827 ARHGAP22 CD83 JAK2 ELAVL3 AMBN
SNAPC4 BATF3 SYT6 CGN RUMY4 ABR TEX21P FOXD4 SNRNP25 ABHD4 FOXD4L1 DHRS2 SPN PMCH XPO6 ARHGAP11A ZNF665 VWA3B S1PR1 WASH2P SLC37A1 KCNK13 CYP7B1 CDK6 TMCC2
BRD2 BCL7A HMX2 ACACA FAM13A LGALS9 CD200 IL21R PRDM9 HSD11B1 TBC1D22B TCAF2 QTMAN KTN1 SMAD1
